Organism: Caenorhabditis elegans
Source: Alliance of Genome Resources disease annotations
Evidence codes: IEA electronic annotation

Associated genes (1):
- chd-1 (Chromodomain-helicase-DNA-binding protein 1): implicated via orthology, IEA based on CHD2 (Hsa)

Disease: developmental and epileptic encephalopathy 94
A developmental and epileptic encephalopathy characterized by onset of multiple seizure types in the first few years of life and associated with poor prognosis and that has material basis in heterozygous mutation in the CHD2 gene on chromosome 15q26.
Identifier: DOID:0081325
Synonyms: CHD2-related disorder; DEE94
Parent terms: is a developmental and epileptic encephalopathy
